Gene list: Uterine sarcoma
Species: Homo sapiens
Database: Enrichr library Rare Diseases AutoRIF Gene Lists
Set type: genes associated with a disease
Resource: https://amp.pharm.mssm.edu/geneshot/

Genes (126):
ABCB1, ACTA2, ADM, AFP, AIDA, ALK, ANG, ANO1, ARID1A, ASPSCR1, ATRX, AURKA, BAD, BAX, BCL2, BCOR, BCR, BIRC5, BLM, BRCA1, BRCA2, C3, CASP3, CASP8, CCL2,
CCNB1, CCND1, CD163, CD34, CD4, CD44, CD68, CD99, CDK2, CDK4, CDKN1A, CDKN2A, CEACAM5, CHIA, COIL, CTNNB1, CYP19A1, DCC, DICER1, DROSHA, EGF, EGFR, EPC1, EPCAM, ERBB2,
ERG, EWSR1, FBXW7, FES, FH, FUS, GAL, GAN, GATA3, HGF, HMGA1, HMGA2, HRAS, IGF1R, IMP3, INA, IVL, JAZF1, KIT, KRAS, KY, LGALS3, MAL, MDM2, MEAF6,
MED12, MIB1, MKI67, MLH1, MOS, MSH2, MSH6, MTOR, MVD, MX2, MYC, MYOD1, NODAL, NUTM2A, OSCAR, PAX8, PCNA, PDGFRA, PDGFRB, PGP, PHF1, PIK3CA, PIP, POR, PPP2R1A,
PTEN, PTGS2, PTH, PTS, RB1, REN, SLN, SMARCB1, SRC, STAR, STRAP, STS, SUZ12, TERT, TFE3, THBS1, TLE5, TNF, TOP2A, TP53, TSC2, TTPA, VEGFA, WT1, YWHAE,
ZC3H7B
